# PMC6918595-12864 2019 6353 MOESM2 ESM.xlsx-DEPs Down-Gene

Organism: Homo sapiens
Source: Enrichr library Rummagene signatures
Set type: gene sets mined from supplementary tables of open-access papers
Resource: https://rummagene.com/

Labelled down (70):
PODN, FDX1, CTSB, GALK1, MOV10, GOT1, ETFDH, TPMT, HEXA, SLC27A4, ANXA10, MIF, DPP4, PLET1, ASS1, TMEM109, ITGA2, UBE2Z, GLUL, LSS, HACL2, ZFYVE21, SPR, CTSZ, GOT2,
FDPS, PGAM1, ACAA1, EML4, SCPEP1, SGPL1, ALDH3A2, HSD11B2, ATP6V1C1, GLA, HIP1R, BPI, PDHB, CTSC, GALM, HEXB, CA4, IGF2BP1, PITPNB, ERP29, CPOX, CASP6, IFI30, ASAH1, BPHL,
DHRS7, SMS, PGAM4, ATP6V1B2, ATP6V0D1, GRN, FBP1, ACOX1, SOD1, ACSS1, AKR1B1, NPL, MANF, ME1, OSBPL9, LIMA1, ARHGDIB, GLB1, CYP11A1, OAT

Study: PMC6918595
